Blonde Hair
Homo sapiens, Harmonizome dataset DisGeNET Gene-Phenotype Associations

Link: https://www.disgenet.org/browser/0/1/0/C0239801
Set type: phenotype
Association: gene-phenotype associations curated from genetic association studies
Measurement: genetic association by data aggregation from genome-wide association and other genetic association studies

Genes (12):
LPAR6, UBE3A, PRKAR1A, PDE4D, UBR1, AP3B1, SLC17A5, ESCO2, PAH, UROC1, TP63, PIGN
